Organism: Caenorhabditis elegans
Source: WormEnrichr library Coexpression Predicted GO Cellular Component 2018
Set type: genes predicted for the term from their co-expression with genes already linked to it

Genes (173):
acox-1.4, act-1, act-3, act-5, adk-1, aldo-1, alp-1, amt-4, anmt-2, asb-2, asg-2, atn-1, atp-5, bcf-1, bckd-1B, bgal-2, C18B2.5, C34C12.8, C34H4.2, C45E5.1, cdh-10, cox-15, cox-4, cox-6A, cox-7C,
cpr-4, cpr-5, cpr-8, cri-3, csq-1, cts-1, ctsa-2, ctsa-3.1, cyn-1, cyn-3, D2092.4, daf-22, dod-19, dpy-13, dpy-5, ech-5, elo-2, etfa-1, etfb-1, exc-15, F32H5.1, F40A3.3, F54D5.7, F56F10.1, F58F12.1,
fitm-2, fozi-1, fum-1, gas-1, gcst-1, gfi-1, gldc-1, got-1.2, got-2.2, gpd-2, gpd-3, gsnl-1, gta-1, haf-4, haf-9, har-1, hxk-2, immt-1, ivd-1, kat-1, kdp-1, ldp-1, lec-1, lev-11, lhgd-1,
lon-3, lpd-5, mai-2, mans-2, maph-1.1, mbf-1, mdh-1, mdh-2, meic-1, men-1, mev-1, mpc-1, mpc-2, mppa-1, mrpl-19, mrpl-2, mrpl-22, mxl-3, myrf-1, ndab-1, ndua-12, ndua-2, ndua-7, ndua-8, ndub-3,
ndub-8, nduf-6, nduf-9, ndus-8, nep-17, nep-22, nlt-1, nstp-4, nuo-2, nuo-6, pat-4, pcp-2, pcp-3, pcp-4, pdhb-1, pgk-1, pgm-2, phb-2, pho-1, pyp-1, R07E3.1, R31.2, rhr-1, rol-6, romo-1,
rpl-18, rpl-23A.1, rpl-26, rpl-28, rpl-31, rpl-9, rps-15A, rps-27A, sams-1, sdhd-1, set-27, sgt-1, sod-1, sqt-1, srf-3, suox-1, T02H6.11, T10H10.2, T27E9.2, taco-1, tag-10, tba-4, tfg-1, tni-3, tomm-20,
tpi-1, tsfm-1, ucr-1, unc-15, unc-54, unc-95, vha-1, vha-11, vha-12, vha-14, vha-16, vha-17, vha-19, vha-4, wah-1, Y12A6A.1, Y16B4A.2, Y22D7AL.10, Y39G8B.1, Y43E12A.2, Y54G2A.18, zip-3, zyx-1

Gene set: mitochondrial respiratory chain complex II, succinate dehydrogenase complex (ubiquinone) (GO:0005749)
